diastrophic dysplasia
Mus musculus, Rat Genome Database disease ontology annotations

An osteochondrodysplasia that has material basis in abnormal cartilage development due to mutations in the SLC26A2 gene which results in short limb dwarfism.

Identifier: DOID:14687
Synonyms: DD; Diastrophic dwarfism; DTD; SULFATE TRANSPORTER-RELATED OSTEOCHONDRODYSPLASIA
Parent terms: is a autosomal recessive disease; is a osteochondrodysplasia; is a Dwarfism
Evidence codes: IAGP association of genotype and phenotype; IMP mutant phenotype; ISO sequence orthology

Genes annotated directly (2):
- Slc26a2 (solute carrier family 26 (sulfate transporter), member 2): IAGP from MouseDO; IMP PMID:15703192; ISO from CTD; 3 more
- Dync2h1 (dynein cytoplasmic 2 heavy chain 1): ISO from ClinVar PMID:25741868
